Organism: Homo sapiens
Source: TFLink, small- and large-scale evidence

Targets (7):
RASGRF2, MTFR1L, SCNN1A, FCRL1, SGK2, FGD3, LRRC27

Transcription factor: CREBL2 (cAMP responsive element binding protein like 2)
